Transcription factor: IRF4 (interferon regulatory factor 4)
Organism: Homo sapiens
Source: TFLink, small- and large-scale evidence (part 2 of 4)

Targets, continued:
EGR3, EGR4, EHBP1, EHBP1L1, EHD1, EHD2, EHD3, EHD4, EHF, EHHADH, EHMT1, EHMT2, EI24, EID1, EID2, EID2B, EIF1, EIF1AD, EIF1AX, EIF1B, EIF2A, EIF2AK1, EIF2AK2, EIF2AK3, EIF2AK4,
EIF2B1, EIF2B2, EIF2B3, EIF2B4, EIF2B5, EIF2D, EIF2S1, EIF2S2, EIF2S3, EIF3A, EIF3B, EIF3D, EIF3E, EIF3F, EIF3G, EIF3H, EIF3I, EIF3J, EIF3K, EIF3L, EIF3M, EIF4A1, EIF4A2, EIF4A3, EIF4B,
EIF4E, EIF4E2, EIF4E3, EIF4EBP1, EIF4EBP2, EIF4EBP3, EIF4ENIF1, EIF4G1, EIF4G2, EIF4G3, EIF4H, EIF5, EIF5A, EIF5A2, EIF5B, EIF6, EIPR1, ELAC1, ELAC2, ELAPOR1, ELAPOR2, ELAVL1, ELAVL3, ELF1, ELF2,
ELF3, ELF4, ELFN2, ELK1, ELK3, ELK4, ELL, ELL2, ELL3, ELMO1, ELMO2, ELMOD1, ELMOD2, ELMOD3, ELN, ELOA, ELOB, ELOC, ELOF1, ELOVL1, ELOVL3, ELOVL4, ELOVL5, ELOVL6, ELOVL7,
ELP1, ELP2, ELP3, ELP4, ELP5, ELP6, EMB, EMC1, EMC10, EMC2, EMC3, EMC4, EMC6, EMC7, EMC8, EMC9, EMD, EME1, EME2, EMG1, EMID1, EMILIN1, EMILIN2, EMILIN3, EML2,
EML3, EML4, EML5, EML6, EMP1, EMP2, EMP3, EMSY, EMX1, EMX2, ENAH, ENC1, ENDOD1, ENDOG, ENDOV, ENGASE, ENHO, ENKD1, ENKUR, ENO1, ENO3, ENO4, ENOPH1, ENOSF1, ENOX1,
ENOX2, ENPP1, ENPP3, ENPP4, ENPP5, ENSA, ENTPD1, ENTPD2, ENTPD4, ENTPD5, ENTPD6, ENTPD7, ENTPD8, ENTR1, ENTREP1, ENTREP2, ENTREP3, ENY2, EOGT, EOLA1, EOLA2, EP300, EP400, EPAS1, EPB41,
EPB41L1, EPB41L2, EPB41L3, EPB41L4A, EPB41L4B, EPB41L5, EPC1, EPC2, EPCIP, EPDR1, EPG5, EPHA1, EPHA10, EPHA3, EPHA4, EPHA6, EPHA7, EPHB1, EPHB2, EPHB3, EPHB6, EPHX1, EPHX2, EPHX3, EPM2A,
EPM2AIP1, EPN1, EPN2, EPOP, EPOR, EPPIN, EPPK1, EPRS1, EPS15, EPS15L1, EPS8, EPS8L1, EPS8L2, EPSTI1, ERAL1, ERAP1, ERAP2, ERAS, ERBB2, ERBB3, ERBB4, ERBIN, ERC1, ERC2, ERCC1,
ERCC2, ERCC3, ERCC4, ERCC5, ERCC6, ERCC6L, ERCC6L2, ERCC8, EREG, ERF, ERFE, ERG, ERG28, ERGIC1, ERGIC2, ERGIC3, ERH, ERI1, ERI2, ERI3, ERICH1, ERICH3, ERICH6, ERLEC1, ERLIN1,
ERLIN2, ERLN, ERMAP, ERMARD, ERMN, ERMP1, ERN1, ERO1A, ERO1B, ERP29, ERP44, ERRFI1, ERV3-1, ERVK3-1, ESAM, ESCO1, ESCO2, ESD, ESF1, ESPL1, ESPN, ESPNL, ESR1, ESR2, ESRP1,
ESRP2, ESRRA, ESRRG, ESS2, ESYT1, ESYT2, ESYT3, ETAA1, ETDC, ETF1, ETFA, ETFB, ETFBKMT, ETFDH, ETFRF1, ETHE1, ETNK1, ETNK2, ETNPPL, ETS1, ETS2, ETV1, ETV2, ETV3, ETV4,
ETV5, ETV6, ETV7, EVA1A, EVA1B, EVC2, EVI2A, EVI2B, EVI5, EVI5L, EVL, EWSR1, EXD1, EXD2, EXD3, EXO1, EXO5, EXOC1, EXOC2, EXOC3, EXOC3L1, EXOC4, EXOC5, EXOC6B, EXOC7,
EXOC8, EXOG, EXOSC1, EXOSC10, EXOSC2, EXOSC3, EXOSC4, EXOSC5, EXOSC6, EXOSC7, EXOSC8, EXOSC9, EXPH5, EXT1, EXT2, EXTL1, EXTL2, EXTL3, EYA3, EZH1, EZH2, EZR, F11R, F12, F2R,
F2RL1, F2RL3, F3, F5, F8, FA2H, FAABTP, FAAH, FAAH2, FAAP100, FAAP20, FAAP24, FABP5, FABP6, FADD, FADS1, FADS2, FAF1, FAF2, FAH, FAHD1, FAHD2A, FAIM, FAM107B, FAM110A,
FAM110B, FAM111A, FAM111B, FAM114A1, FAM114A2, FAM117A, FAM117B, FAM120A, FAM120AOS, FAM120B, FAM120C, FAM124A, FAM131A, FAM131C, FAM133A, FAM133B, FAM135A, FAM13A, FAM13B, FAM13C, FAM149A, FAM149B1, FAM151B, FAM156A, FAM161A,
FAM161B, FAM162A, FAM167A, FAM168A, FAM168B, FAM169A, FAM171A1, FAM171A2, FAM171B, FAM174A, FAM174B, FAM174C, FAM177A1, FAM177B, FAM182B, FAM185A, FAM187A, FAM193A, FAM193B, FAM194C, FAM199X, FAM204A, FAM209B, FAM20A, FAM20B,
FAM216A, FAM218A, FAM219A, FAM219B, FAM220A, FAM221A, FAM221B, FAM222A, FAM222B, FAM227A, FAM227B, FAM228B, FAM229B, FAM234A, FAM234B, FAM241A, FAM241B, FAM24B, FAM32A, FAM3A, FAM3C, FAM43A, FAM47E, FAM50A, FAM50B,
FAM53A, FAM53B, FAM53C, FAM76A, FAM76B, FAM78A, FAM78B, FAM81A, FAM81B, FAM86B1, FAM86C1P, FAM89A, FAM89B, FAM8A1, FAM91A1, FAM9B, FAN1, FANCA, FANCB, FANCC, FANCD2, FANCE, FANCG, FANCI, FANCL,
FANCM, FANK1, FAR1, FAR2, FARP1, FARP2, FARS2, FARSA, FARSB, FAS, FASN, FASTK, FASTKD1, FASTKD2, FASTKD3, FASTKD4, FASTKD5, FAT1, FAT2, FAT3, FAT4, FAU, FAXC, FBF1, FBH1,
FBL, FBLIM1, FBLN7, FBN1, FBN2, FBP1, FBRS, FBRSL1, FBXL12, FBXL13, FBXL14, FBXL15, FBXL17, FBXL18, FBXL19, FBXL2, FBXL20, FBXL3, FBXL4, FBXL5, FBXL7, FBXL8, FBXL9P, FBXO10, FBXO11,
FBXO15, FBXO16, FBXO17, FBXO2, FBXO21, FBXO22, FBXO24, FBXO25, FBXO27, FBXO28, FBXO3, FBXO30, FBXO31, FBXO32, FBXO33, FBXO34, FBXO36, FBXO38, FBXO4, FBXO40, FBXO41, FBXO42, FBXO43, FBXO44, FBXO45,
FBXO46, FBXO48, FBXO5, FBXO6, FBXO7, FBXO8, FBXO9, FBXW11, FBXW2, FBXW4, FBXW5, FBXW7, FBXW8, FBXW9, FCAMR, FCER1G, FCER2, FCF1, FCGRT, FCHO1, FCHO2, FCHSD1, FCHSD2, FCMR, FCRL2,
FCRL3, FCRL4, FCRL5, FCRL6, FCRLA, FCRLB, FCSK, FDFT1, FDPS, FDX1, FDX2, FDXACB1, FDXR, FECH, FEM1A, FEM1B, FEM1C, FEN1, FER, FERD3L, FERMT1, FERMT3, FERRY3, FEZ1, FEZ2,
FEZF1, FFAR3, FGD1, FGD2, FGD3, FGD4, FGD6, FGF1, FGF11, FGF12, FGF16, FGF18, FGF2, FGF22, FGF7, FGF8, FGF9, FGFBP3, FGFR1, FGFR1OP2, FGFR2, FGFR3, FGFR4, FGGY, FGL2,
FGR, FH, FHAD1, FHDC1, FHIP1A, FHIP1B, FHIP2A, FHIP2B, FHIT, FHL1, FHL2, FHL3, FHOD1, FHOD3, FIBCD1, FIBP, FICD, FIG4, FIGN, FIGNL1, FIMP1, FIP1L1, FIRRM, FIS1, FITM2,
FIZ1, FJX1, FKBP10, FKBP11, FKBP14, FKBP15, FKBP1A, FKBP1B, FKBP2, FKBP3, FKBP4, FKBP5, FKBP7, FKBP8, FKBP9, FKBPL, FKRP, FKTN, FLACC1, FLAD1, FLCN, FLI1, FLII, FLNA, FLNB,
FLOT1, FLOT2, FLRT3, FLT1, FLT3, FLT3LG, FLVCR1, FLVCR2, FLYWCH1, FLYWCH2, FMC1, FMN1, FMNL1, FMNL2, FMNL3, FMO2, FMO4, FMO5, FMR1, FN1, FN3K, FN3KRP, FNBP1, FNBP1L, FNBP4,
FNDC3A, FNDC3B, FNDC5, FNDC7, FNDC8, FNIP1, FNIP2, FNTA, FNTB, FOCAD, FOLH1, FOLR3, FOS, FOSB, FOSL1, FOSL2, FOXA1, FOXA3, FOXC1, FOXD1, FOXD3, FOXF1, FOXH1, FOXI3, FOXJ1,
FOXJ2, FOXJ3, FOXK1, FOXK2, FOXM1, FOXN2, FOXN3, FOXN4, FOXO1, FOXO3, FOXO4, FOXO6, FOXP1, FOXP2, FOXP4, FOXQ1, FOXRED1, FOXRED2, FOXS1, FPGS, FPGT, FPR1, FPR2, FPR3, FRA10AC1,
FRAS1, FRAT1, FRAT2, FREM2, FREM3, FRG1, FRK, FRMD3, FRMD4B, FRMD5, FRMD6, FRMD8, FRMPD1, FRMPD4, FRRS1, FRS2, FRS3, FRY, FRYL, FSAF1, FSBP, FSCN1, FSD1L, FSD2, FSHR,
FSIP1, FSIP2, FST, FSTL1, FSTL3, FSTL4, FSTL5, FTCD, FTCDNL1, FTH1, FTL, FTO, FTSJ1, FTSJ3, FUBP1, FUBP3, FUCA1, FUCA2, FUNDC1, FUNDC2, FUOM, FURIN, FUS, FUT4, FUT7,
FUT8, FUT9, FUZ, FXN, FXR1, FXR2, FXYD2, FXYD3, FXYD5, FXYD6, FXYD7, FYB1, FYB2, FYCO1, FYN, FYRD1, FYTTD1, FZD1, FZD2, FZD3, FZD4, FZD5, FZD6, FZD7, FZD8,
FZD9, FZR1, G0S2, G2E3, G3BP1, G3BP2, G6PC3, G6PD, GAA, GAB1, GABARAP, GABARAPL1, GABARAPL2, GABBR1, GABPA, GABPB1, GABPB2, GABRA1, GABRA6, GABRB2, GABRG1, GABRQ, GAD1, GADD45A, GADD45B,
GADD45G, GADD45GIP1, GAK, GAL3ST2, GAL3ST4, GALC, GALE, GALK1, GALK2, GALM, GALNS, GALNT1, GALNT10, GALNT11, GALNT12, GALNT13, GALNT14, GALNT18, GALNT2, GALNT3, GALNT4, GALNT5, GALNT6, GALNT7, GALR2,
GALT, GAMT, GAN, GANAB, GANC, GAPDH, GAPVD1, GAR1, GAREM1, GAREM2, GARIN3, GARIN5A, GARNL3, GARS1, GART, GAS1, GAS2, GAS2L1, GAS2L3, GAS6, GAS7, GATAD1, GATAD2A, GATAD2B, GATB,
GATC, GATD1, GATM, GBA1, GBA2, GBF1, GBP1, GBP3, GBP4, GBP6, GBX1, GC, GCA, GCAT, GCC1, GCC2, GCDH, GCFC2, GCG, GCH1, GCHFR, GCLC, GCLM, GCN1, GCNT1,
GCSAM, GCSH, GDA, GDAP1, GDAP2, GDE1, GDF15, GDF5, GDF9, GDI1, GDI2, GDNF, GDPD1, GDPD3, GDPD5, GDPGP1, GEM, GEMIN2, GEMIN4, GEMIN5, GEMIN6, GEMIN7, GEMIN8, GEN1, GET1,
GET3, GET4, GFAP, GFER, GFI1, GFI1B, GFM1, GFM2, GFOD1, GFOD2, GFPT1, GFPT2, GFRA1, GFRA2, GFUS, GGA1, GGA2, GGA3, GGACT, GGCT, GGCX, GGH, GGNBP2, GGPS1, GGT1,
GGT6, GGT7, GH1, GH2, GHDC, GHITM, GHRHR, GHRL, GID4, GID8, GIGYF1, GIGYF2, GIMAP2, GIMAP5, GIMAP7, GIMAP8, GIMD1, GIN1, GINM1, GINS1, GINS2, GINS3, GINS4, GIPC1, GIPC2,
GIPR, GIT1, GIT2, GJA1, GJB2, GJB6, GJC1, GJC3, GK, GK5, GLA, GLB1, GLB1L, GLCCI1, GLCE, GLDC, GLE1, GLG1, GLI1, GLI3, GLI4, GLIPR1, GLIPR1L1, GLIPR1L2, GLIS1,
GLIS2, GLIS3, GLMN, GLMP, GLO1, GLOD4, GLOD5, GLRA1, GLRA3, GLRX, GLRX2, GLRX3, GLRX5, GLS, GLS2, GLT8D1, GLT8D2, GLTP, GLUD1, GLUL, GLYCTK, GLYR1, GM2A, GMCL1, GMDS,
GMEB1, GMEB2, GMFB, GMFG, GMIP, GMNN, GMPPA, GMPPB, GMPR, GMPR2, GMPS, GNA11, GNA12, GNA13, GNAI2, GNAI3, GNAL, GNAO1, GNAQ, GNAS, GNAT1, GNAT2, GNAZ, GNB1, GNB1L,
GNB2, GNB3, GNB4, GNB5, GNE, GNG10, GNG12, GNG2, GNG3, GNG4, GNG5, GNG7, GNGT2, GNL1, GNL2, GNL3, GNL3L, GNLY, GNMT, GNPAT, GNPDA1, GNPDA2, GNPNAT1, GNPTAB, GNPTG,
GNS, GOLGA1, GOLGA2, GOLGA3, GOLGA4, GOLGA5, GOLGA7, GOLGA7B, GOLGA8A, GOLGA8B, GOLGA8M, GOLGB1, GOLIM4, GOLM1, GOLM2, GOLPH3, GOLPH3L, GOLT1A, GOLT1B, GON4L, GON7, GOPC, GORAB, GORASP1, GORASP2,
GOSR1, GOSR2, GOT1, GOT2, GP1BA, GP9, GPAA1, GPALPP1, GPAM, GPANK1, GPAT3, GPAT4, GPATCH11, GPATCH2, GPATCH2L, GPATCH3, GPATCH4, GPATCH8, GPBAR1, GPBP1, GPBP1L1, GPC1, GPC2, GPC4, GPC5,
GPC6, GPCPD1, GPD1L, GPER1, GPHN, GPHRA, GPHRB, GPI, GPKOW, GPLD1, GPM6A, GPN1, GPN2, GPN3, GPNMB, GPR101, GPR107, GPR108, GPR12, GPR132, GPR137, GPR137B, GPR137C, GPR141, GPR146,
GPR148, GPR15, GPR155, GPR156, GPR157, GPR158, GPR15LG, GPR160, GPR162, GPR17, GPR171, GPR174, GPR176, GPR18, GPR180, GPR183, GPR19, GPR21, GPR3, GPR33, GPR35, GPR37, GPR55, GPR6, GPR63,
GPR75, GPR82, GPR84, GPR88, GPRASP3, GPRC5A, GPRC5B, GPRC5D, GPRIN1, GPRIN3, GPS1, GPS2, GPSM3, GPT2, GPX1, GPX4, GPX7, GPX8, GRAMD1A, GRAMD1B, GRAMD1C, GRAMD2A, GRAMD2B, GRAP2, GRB10,
GRB2, GRB7, GREB1, GREB1L, GREM2, GRHL1, GRHL3, GRHPR, GRIA4, GRID1, GRIK2, GRIK4, GRIK5, GRIN2A, GRIN2C, GRIN3B, GRINA, GRIP1, GRIPAP1, GRK2, GRK3, GRK4, GRK5, GRK6, GRM8,
GRN, GRPEL1, GRPEL2, GRPR, GRSF1, GRWD1, GSAP, GSDMA, GSDMB, GSDMC, GSDMD, GSDME, GSE1, GSG1, GSK3A, GSK3B, GSKIP, GSN, GSPT1, GSPT2, GSR, GSS, GSTA3, GSTA4, GSTCD,
GSTK1, GSTM1, GSTM2, GSTM4, GSTO1, GSTO2, GSTP1, GSTZ1, GSX1, GTF2A1, GTF2A2, GTF2B, GTF2E1, GTF2E2, GTF2F1, GTF2F2, GTF2H1, GTF2H2C, GTF2H3, GTF2H4, GTF2H5, GTF2I, GTF2IRD1, GTF2IRD2B, GTF3A,
GTF3C1, GTF3C2, GTF3C3, GTF3C4, GTF3C5, GTF3C6, GTPBP1, GTPBP10, GTPBP2, GTPBP3, GTPBP4, GTPBP6, GTPBP8, GTSE1, GTSF1L, GUCA1B, GUCD1, GUCY1A1, GUCY1A2, GUCY1B1, GUCY2D, GUF1, GUK1, GULP1, GUSB,
GVQW3, GXYLT1, GXYLT2, GYG1, GYPA, GYPC, GYS1, GZF1, GZMA, GZMB, H1-10, H1-2, H1-3, H1-4, H1-5, H2AC11, H2AC12, H2AC14, H2AC18, H2AC20, H2AC21, H2AC25, H2AC4, H2AC6, H2AC7,
H2AJ, H2AX, H2AZ1, H2AZ2, H2BC11, H2BC12, H2BC13, H2BC14, H2BC15, H2BC17, H2BC18, H2BC21, H2BC26, H2BC3, H2BC4, H2BC5, H2BC9, H3-3A, H3C1, H3C15, H4C1, H6PD, HABP4, HACD1, HACD2,
HACD3, HACE1, HACL1, HACL2, HADH, HADHA, HADHB, HAGH, HAGHL, HAL, HAMP, HAP1, HAPLN1, HAPLN2, HAPLN3, HAPSTR1, HARBI1, HARS1, HARS2, HAS2, HAS3, HASPIN, HAT1, HAUS1, HAUS2,
HAUS3, HAUS4, HAUS5, HAUS6, HAUS7, HAUS8, HAVCR2, HAX1, HBB, HBD, HBEGF, HBP1, HBS1L, HCCS, HCFC1, HCFC1R1, HCFC2, HCK, HCLS1, HCN1, HCN2, HCN3, HCRTR1, HCST, HDAC1,
HDAC10, HDAC11, HDAC2, HDAC3, HDAC4, HDAC5, HDAC6, HDAC7, HDAC8, HDAC9, HDDC3, HDGF, HDGFL1, HDGFL2, HDGFL3, HDHD2, HDHD3, HDHD5, HDIP1, HDLBP, HDX, HEATR1, HEATR3, HEATR5A, HEATR5B,
HEATR6, HEBP1, HEBP2, HECA, HECTD1, HECTD2, HECTD3, HECTD4, HECW1, HECW2, HEG1, HELB, HELLS, HELQ, HELZ, HELZ2, HEMGN, HEMK1, HEMK2, HENMT1, HEPACAM2, HEPH, HERC1, HERC3, HERC4,
HERC5, HERC6, HERPUD1, HERPUD2, HES1, HES4, HES6, HES7, HESX1, HEXA, HEXB, HEXD, HEXIM1, HEXIM2, HEY1, HEY2, HEYL, HFE, HGFAC, HGH1, HGS, HGSNAT, HHAT, HHATL, HHEX,
HHLA2, HIBADH, HIBCH, HIC1, HID1, HIF1A, HIF1AN, HIGD1A, HIGD2A, HIGD2B, HIKESHI, HILPDA, HINFP, HINT1, HINT2, HINT3, HIP1, HIPK1, HIPK2, HIPK3, HIRA, HIRIP3, HIVEP1, HIVEP2, HIVEP3,
HJURP, HJV, HK1, HK2, HLA-B, HLA-C, HLA-DMA, HLA-DMB, HLA-DPA1, HLA-DPB1, HLA-DRA, HLA-DRB1, HLA-DRB5, HLA-F, HLCS, HLF, HLTF, HLX, HM13, HMBOX1, HMBS, HMCES, HMCN1, HMG20A, HMG20B,
HMGA1, HMGA2, HMGB1, HMGB2, HMGB3, HMGCL, HMGCR, HMGCS1, HMGN1, HMGN2, HMGN3, HMGN4, HMGN5, HMGXB3, HMGXB4, HMMR, HMOX1, HMOX2, HMSD, HNF1B, HNF4A, HNF4G, HNRNPA0, HNRNPA1, HNRNPA2B1,
HNRNPA3, HNRNPAB, HNRNPC, HNRNPD, HNRNPDL, HNRNPF, HNRNPH1, HNRNPH2, HNRNPH3, HNRNPK, HNRNPL, HNRNPLL, HNRNPM, HNRNPR, HNRNPU, HNRNPUL1, HNRNPUL2, HNRNPUL2-BSCL2, HOATZ, HOMER1, HOMER2, HOMER3, HOMEZ, HOOK1, HOOK2,
HOOK3, HOPX, HORMAD2, HOXA1, HOXA13, HOXA6, HOXB2, HOXB4, HOXB5, HOXC10, HOXC4, HOXC5, HOXC6, HOXD12, HP1BP3, HPCAL1, HPCAL4, HPDL, HPF1, HPRT1, HPS1, HPS3, HPS4, HPS5, HPS6,
HPSE, HPX, HRAS, HRG, HRH2, HRH3, HROB, HS1BP3, HS2ST1, HS3ST1, HS3ST3B1, HS3ST4, HS3ST5, HS6ST1, HS6ST3, HSBP1, HSBP1L1, HSCB, HSD11B1, HSD11B1L, HSD17B1, HSD17B10, HSD17B11, HSD17B12, HSD17B14,
HSD17B2, HSD17B4, HSD17B6, HSD17B7, HSD3B7, HSDL1, HSDL2, HSF1, HSF2, HSF2BP, HSF4, HSH2D, HSP90AA1, HSP90AB1, HSP90B1, HSPA12A, HSPA13, HSPA14, HSPA1A, HSPA1B, HSPA1L, HSPA2, HSPA4, HSPA4L, HSPA5,
HSPA6, HSPA8, HSPA9, HSPB1, HSPB6, HSPB7, HSPB9, HSPBAP1, HSPBP1, HSPD1, HSPE1, HSPE1-MOB4, HSPG2, HSPH1, HTATIP2, HTATSF1, HTD2, HTR1A, HTR1E, HTR5A, HTR7, HTRA2, HTT, HUNK, HUS1,
HUWE1, HYAL2, HYAL3, HYCC1, HYCC2, HYI, HYKK, HYLS1, HYOU1, IAH1, IARS1, IARS2, IBA57, IBTK, ICA1, ICA1L, ICAM1, ICAM2, ICAM3, ICAM4, ICAM5, ICE1, ICE2, ICMT, ID1,
ID2, ID3, IDE, IDH1, IDH3A, IDH3B, IDH3G, IDI1, IDNK, IDO1, IDS, IDUA, IER2, IER3, IER3IP1, IER5, IER5L, IFFO1, IFFO2, IFI16, IFI27L1, IFI27L2, IFI30, IFI35, IFI44,
IFI44L, IFI6, IFIH1, IFIT1, IFIT2, IFIT3, IFIT5, IFITM1, IFITM2, IFNAR1, IFNAR2, IFNG, IFNGR1, IFNGR2, IFNL1, IFNLR1, IFRD1, IFRD2, IFT122, IFT140, IFT172, IFT20, IFT22, IFT25, IFT27,
IFT38, IFT43, IFT46, IFT52, IFT54, IFT56, IFT57, IFT70A, IFT70B, IFT74, IFT80, IFT81, IFT88, IFTAP, IGBP1, IGDCC4, IGF1, IGF1R, IGF2, IGF2BP2, IGF2BP3, IGF2R, IGFBP3, IGFBP7, IGFL3,
IGFL4, IGFLR1, IGHJ6, IGHMBP2, IGHV3-21, IGHV3-48, IGKC, IGKJ1, IGKJ2, IGKJ3, IGKJ4, IGKJ5, IGKV1-8, IGKV1D-8, IGKV4-1, IGLC1, IGLJ1, IGLV1-36, IGLV1-40, IGLV1-47, IGLV1-51, IGLV10-54, IGLV11-55, IGLV2-14, IGLV3-10,
IGLV3-12, IGLV3-19, IGLV3-21, IGLV3-25, IGLV3-27, IGLV3-32, IGLV4-3, IGLV4-60, IGLV4-69, IGLV6-57, IGLV8-61, IGLV9-49, IGSF11, IGSF22, IGSF3, IGSF8, IGSF9, IK, IKBIP, IKBKB, IKBKE, IKBKG, IKZF1, IKZF2, IKZF3,
IKZF4, IKZF5, IL10, IL10RA, IL10RB, IL11RA, IL12A, IL12B, IL12RB1, IL12RB2, IL13RA1, IL15, IL15RA, IL16, IL17C, IL17D, IL17RA, IL17RB, IL17RC, IL17RD, IL18R1, IL18RAP, IL19, IL1A, IL1R1,
IL1R2, IL1RAP, IL1RAPL2, IL1RN, IL2, IL20, IL21R, IL22RA1, IL23A, IL23R, IL26, IL27, IL2RB, IL2RG, IL31RA, IL32, IL34, IL36B, IL36R, IL3RA, IL40, IL4I1, IL4R, IL5, IL5RA,
IL6, IL6R, IL6ST, IL7, IL7R, IL9R, ILDR1, ILDR2, ILF2, ILF3, ILK, ILKAP, ILRUN, IMMP1L, IMMP2L, IMMT, IMP3, IMP4, IMPA1, IMPA2, IMPACT, IMPDH1, IMPDH2, IMPG1, INAFM1,
INAFM2, INAVA, INCA1, INCENP, INF2, ING1, ING2, ING3, ING4, ING5, INHBA, INIP, INKA1, INKA2, INO80, INO80B, INO80B-WBP1, INO80C, INO80D, INO80E, INPP1, INPP4A, INPP4B, INPP5A, INPP5B,
INPP5D, INPP5E, INPP5F, INPP5K, INPPL1, INSIG1, INSIG2, INSL6, INSM2, INSR, INSRR, INTS1, INTS10, INTS11, INTS12, INTS13, INTS14, INTS15, INTS2, INTS3, INTS4, INTS5, INTS6, INTS6L, INTS7,
INTS8, INTS9, INTU, INVS, IP6K1, IP6K2, IPCEF1, IPMK, IPO11, IPO13, IPO4, IPO5, IPO7, IPO8, IPO9, IPPK, IQCB1, IQCC, IQCE, IQCH, IQCK, IQCM, IQGAP1, IQGAP2, IQGAP3,
IQSEC1, IQUB, IRAG2, IRAK1, IRAK1BP1, IRAK2, IRAK4, IREB2, IRF1, IRF2, IRF2BP1, IRF2BP2, IRF2BPL, IRF3, IRF4, IRF5, IRF6, IRF7, IRF8, IRF9, IRGM, IRGQ, IRS1, IRS2, IRX5,
ISCA1, ISCA2, ISCU, ISG15, ISG20, ISG20L2, ISL2, ISLR, ISLR2, ISM1, ISOC1, ISOC2, IST1, ISX, ISY1, ISYNA1, ITCH, ITFG1, ITFG2, ITGA1, ITGA10, ITGA2, ITGA2B, ITGA3, ITGA4,
ITGA5, ITGA6, ITGA7, ITGA8, ITGA9, ITGAE, ITGAL, ITGAM, ITGAV, ITGAX, ITGB1, ITGB1BP1, ITGB2, ITGB3, ITGB3BP, ITGB4, ITGB5, ITGB6, ITGB7, ITGB8, ITIH1, ITIH4, ITK, ITLN2, ITM2A,
ITM2B, ITM2C, ITPK1, ITPKA, ITPKB, ITPKC, ITPR1, ITPR2, ITPR3, ITPRID2, ITPRIP, ITPRIPL1, ITSN1, ITSN2, IVD, IVL, IVNS1ABP, IWS1, IZUMO1, IZUMO4, JADE1, JADE2, JADE3, JAG1, JAG2,
JAGN1, JAK1, JAK2, JAK3, JAKMIP1, JAKMIP2, JAM2, JAML, JARID2, JAZF1, JCHAIN, JDP2, JKAMP, JMJD1C, JMJD4, JMJD6, JMJD7, JMJD8, JMY, JOSD1, JOSD2, JPH1, JPT1, JPT2, JRK,
JRKL, JSRP1, JTB, JUN, JUNB, JUND, JUP, KALRN, KANK1, KANK2, KANK3, KANSL1, KANSL1L, KANSL2, KANSL3, KANTR, KARS1, KASH5, KAT14, KAT2A, KAT2B, KAT5, KAT6A, KAT6B, KAT7,
KATNA1, KATNAL1, KATNAL2, KATNB1, KATNBL1, KATNIP, KAZALD1, KAZN, KBTBD2, KBTBD4, KBTBD6, KBTBD7, KBTBD8, KCMF1, KCNA2, KCNA6, KCNAB1, KCNAB2, KCNAB3, KCNB1, KCNB2, KCNC1, KCNC3, KCNC4, KCND2,
KCND3, KCNE2, KCNG1, KCNG3, KCNH1, KCNH2, KCNH3, KCNH4, KCNH6, KCNH7, KCNH8, KCNIP2, KCNIP4, KCNJ10, KCNJ11, KCNJ12, KCNJ15, KCNJ2, KCNJ4, KCNJ5-AS1, KCNK1, KCNK12, KCNMB2, KCNMB4, KCNN1,
KCNN2, KCNN3, KCNN4, KCNQ1, KCNQ2, KCNQ4, KCNQ5, KCNS1, KCNS3, KCNT1, KCNV1, KCTD1, KCTD10, KCTD11, KCTD12, KCTD13, KCTD14, KCTD15, KCTD16, KCTD17, KCTD18, KCTD2, KCTD20, KCTD21, KCTD3,
KCTD5, KCTD6, KCTD7, KCTD8, KCTD9, KDELR1, KDELR2, KDELR3, KDF1, KDM1A, KDM1B, KDM2A, KDM2B, KDM3A, KDM3B, KDM4A, KDM4B, KDM4C, KDM4D, KDM5A, KDM5B, KDM5C, KDM6A, KDM6B, KDM7A,
KDM8, KDSR, KEAP1, KGD4, KHDC1, KHDC4, KHDRBS1, KHDRBS2, KHDRBS3, KHK, KHNYN, KHSRP, KIAA0040, KIAA0232, KIAA0319, KIAA0319L, KIAA0513, KIAA0586, KIAA0753, KIAA0825, KIAA0930, KIAA1143, KIAA1191, KIAA1217, KIAA1328,
KIAA1549, KIAA1549L, KIAA1586, KIAA1671, KIAA1958, KIAA2013, KICS2, KIDINS220, KIF11, KIF13A, KIF13B, KIF14, KIF15, KIF16B, KIF17, KIF18A, KIF18B, KIF19, KIF1B, KIF1C, KIF20A, KIF20B, KIF21A, KIF21B, KIF22,
KIF23, KIF26B, KIF27, KIF2A, KIF2C, KIF3A, KIF3B, KIF3C, KIF4A, KIF5B, KIF5C, KIF6, KIF7, KIF9, KIFAP3, KIFBP, KIFC1, KIFC2, KIFC3, KIN, KIR3DX1, KIRREL1, KIRREL3, KITLG, KIZ,
KL, KLC1, KLC2, KLC4, KLF10, KLF11, KLF13, KLF14, KLF15, KLF16, KLF2, KLF3, KLF4, KLF5, KLF6, KLF7, KLF8, KLHDC1, KLHDC10, KLHDC2, KLHDC3, KLHDC4, KLHDC7A, KLHDC8A, KLHDC8B,
KLHDC9, KLHL11, KLHL12, KLHL17, KLHL18, KLHL2, KLHL20, KLHL21, KLHL22, KLHL23, KLHL24, KLHL25, KLHL26, KLHL27, KLHL28, KLHL3, KLHL32, KLHL36, KLHL4, KLHL40, KLHL42, KLHL5, KLHL6, KLHL7, KLHL8,
KLHL9, KLK1, KLK10, KLK15, KLK2, KLKB1, KLLN, KLRC1, KLRD1, KLRG1, KLRK1, KMO, KMT2A, KMT2B, KMT2C, KMT2D, KMT2E, KMT5A, KMT5B, KMT5C, KNL1, KNOP1, KNSTRN, KNTC1, KPNA1,
KPNA2, KPNA3, KPNA4, KPNA5, KPNA6, KPNB1, KPTN, KRABD2, KRABD3, KRABD4, KRABD5, KRAS, KRCC1, KREMEN1, KREMEN2, KRI1, KRIT1, KRR1, KRT10, KRT10-AS1, KRT13, KRT7, KRT8, KRT85, KRT86,
KRTAP11-1, KRTAP17-1, KRTAP20-1, KRTAP21-3, KRTAP5-5, KRTAP5-8, KRTAP6-1, KRTAP7-1, KRTCAP2, KRTDAP, KSR1, KSR2, KTI12, KTN1, KXD1, KY, KYAT1, KYAT3, L2HGDH, L3HYPDH, L3MBTL1, L3MBTL2, L3MBTL3, L3MBTL4, LACC1,
LACTB, LACTB2, LAG3, LAGE3, LAIR1, LAMA2, LAMA3, LAMA4, LAMA5, LAMB1, LAMB3, LAMC1, LAMP1, LAMP2, LAMP3, LAMTOR1, LAMTOR2, LAMTOR3, LAMTOR4, LAMTOR5, LANCL1, LANCL2, LAP3, LAPTM4A, LAPTM5,
LARGE1, LARGE2, LARP1, LARP1B, LARP4, LARP4B, LARP6, LARP7, LARS1, LARS2, LAS1L, LASP1, LAT, LAT2, LATS1, LATS2, LAX1, LBH, LBHD1, LBR, LCA5, LCA5L, LCE3A, LCK, LCLAT1,
LCMT1, LCMT2, LCN15, LCN8, LCOR, LCORL, LCP1, LCP2, LCTL, LDAF1, LDAH, LDB1, LDHA, LDHB, LDHC, LDLR, LDLRAD3, LDLRAD4, LDLRAP1, LDOC1, LEAP2, LECT2, LEF1, LEFTY1, LEFTY2,
LEKR1, LEMD1, LEMD2, LEMD3, LENG1, LENG8, LEO1, LEPR, LEPROT, LEPROTL1, LETM1, LETM2, LETMD1, LFNG, LGALS1, LGALS14, LGALS8, LGALSL, LGI2, LGI4, LGMN, LGR4, LGR6, LHB, LHFPL1,
LHFPL5, LHPP, LHX2, LHX4, LHX6, LHX8, LHX9, LIAS, LIAT1, LIG1, LIG3, LIG4, LILRB1, LILRB4, LIMA1, LIMCH1, LIMD1, LIMD2, LIME1, LIMK1, LIMK2, LIMS1, LIN28A, LIN37, LIN52,
LIN54, LIN7B, LIN7C, LIN9, LINC02694, LINC02898, LINC03043, LINGO1, LINS1, LIPA, LIPC, LIPE, LIPG, LIPH, LIPN, LIPT1, LIPT2, LITAF, LITAFD, LIX1, LIX1L, LLGL1, LLGL2, LLPH, LMAN1,
LMAN2, LMAN2L, LMBR1, LMBR1L, LMBRD1, LMBRD2, LMF1, LMF2, LMLN, LMNA, LMNB1, LMNB2, LMNTD2, LMO1, LMO2, LMO3, LMO4, LMO7, LMO7DN, LMTK2, LMTK3, LNP1, LNPEP, LNPK, LNX1,
LNX2, LOC100505841, LOC102723971, LOC112694756, LOC440313, LOC441493, LOC645967, LOC730098, LONP1, LONP2, LONRF1, LOXHD1, LOXL2, LOXL3, LOXL4, LPAR2, LPAR5, LPCAT1, LPCAT2, LPCAT3, LPCAT4, LPGAT1, LPIN1, LPIN2, LPIN3,
LPL, LPP, LPXN, LRAT, LRATD2, LRBA, LRCH1, LRCH3, LRCH4, LRFN2, LRFN4, LRGUK, LRIF1, LRIG1, LRIG2, LRIG3, LRMDA, LRP1, LRP10, LRP11, LRP12, LRP1B, LRP2, LRP2BP, LRP3,
LRP4, LRP5, LRP5L, LRP6, LRP8, LRPAP1, LRPPRC, LRR1, LRRC1, LRRC14, LRRC14B, LRRC20, LRRC23, LRRC24, LRRC27, LRRC28, LRRC3, LRRC32, LRRC34, LRRC36, LRRC37A, LRRC37A3, LRRC37B, LRRC38, LRRC3C,
LRRC40, LRRC41, LRRC42, LRRC43, LRRC45, LRRC46, LRRC47, LRRC49, LRRC4C, LRRC52, LRRC53, LRRC56, LRRC57, LRRC58, LRRC59, LRRC61, LRRC63, LRRC7, LRRC70, LRRC71, LRRC74B, LRRC75A, LRRC75B, LRRC8A, LRRC8B,
LRRC8C, LRRC8D, LRRCC1, LRRD1, LRRFIP1, LRRFIP2, LRRIQ1, LRRIQ3, LRRK1, LRRK2, LRRN1, LRRN3, LRRTM3, LRSAM1, LRTOMT, LRWD1, LSG1, LSM1, LSM10, LSM11, LSM12, LSM14A, LSM14B, LSM2, LSM3,
LSM4, LSM5, LSM6, LSM7, LSM8, LSP1, LSR, LSS, LTA4H, LTAP1, LTB4R, LTB4R2, LTBP1, LTBP2, LTBP3, LTBP4, LTN1, LTO1, LTV1, LUC7L, LUC7L2, LUC7L3, LURAP1, LURAP1L, LUZP1,
LXN, LY6E, LY6G5C, LY6H, LY75, LY86, LY9, LY96, LYAR, LYL1, LYLDT1, LYN, LYPD5, LYPD6, LYPD6B, LYPLA1, LYPLA2, LYPLAL1, LYRM1, LYRM2, LYRM4, LYRM7, LYRM9, LYSET, LYSMD1,
LYSMD2, LYSMD3, LYSMD4, LYST, LYZL2, LYZL6, LZIC, LZTFL1, LZTR1, LZTS1, LZTS2, LZTS3, M1AP, M6PR, MACC1, MACF1, MACIR, MACO1, MACROD1, MACROD2, MACROH2A1, MAD1L1, MAD2L1, MAD2L1BP, MAD2L2,
MADCAM1, MADD, MAEA, MAEL, MAF, MAF1, MAFA, MAFB, MAFF, MAFG, MAFK, MAGEA1, MAGEB18, MAGEB4, MAGED1, MAGED2, MAGEE1, MAGEF1, MAGEH1, MAGEL2, MAGI1, MAGI2, MAGI3, MAGIX, MAGOH,
MAGOHB, MAGT1, MAIP1, MAJIN, MAK, MAK16, MAL2, MALSU1, MALT1, MAMDC4, MAML1, MAML2, MAML3, MAMSTR, MAN1A1, MAN1A2, MAN1B1, MAN1C1, MAN2A1, MAN2A2, MAN2B1, MAN2B2, MAN2C1, MANBA, MANBAL,
MANEA, MANEAL, MANF, MANSC1, MANSC4, MAOA, MAP1A, MAP1LC3A, MAP1LC3B, MAP1LC3B2, MAP1S, MAP2, MAP2K1, MAP2K2, MAP2K3, MAP2K4, MAP2K5, MAP2K6, MAP2K7, MAP3K1, MAP3K10, MAP3K11, MAP3K12, MAP3K13, MAP3K14,
MAP3K15, MAP3K19, MAP3K2, MAP3K20, MAP3K21, MAP3K3, MAP3K4, MAP3K5, MAP3K6, MAP3K7, MAP3K7CL, MAP3K8, MAP3K9, MAP4, MAP4K1, MAP4K2, MAP4K3, MAP4K5, MAP7D1, MAP7D2, MAP7D3, MAP9, MAPDA, MAPK1, MAPK10,
MAPK11, MAPK12, MAPK13, MAPK14, MAPK1IP1L, MAPK3, MAPK6, MAPK7, MAPK8, MAPK8IP1, MAPK8IP2, MAPK8IP3, MAPK9, MAPKAP1, MAPKAPK2, MAPKAPK3, MAPKAPK5, MAPKBP1, MAPRE1, MAPRE2, MAPRE3, MAPT, MARCHF1, MARCHF10, MARCHF2,
MARCHF3, MARCHF4, MARCHF5, MARCHF6, MARCHF7, MARCHF8, MARCHF9, MARCKS, MARCKSL1, MARCOL, MARF1, MARK1, MARK2, MARK3, MARK4, MARS1, MARS2, MARVELD1, MARVELD2, MARVELD3, MASP2, MAST1, MAST2, MAST3, MAST4,
MASTL, MAT2A, MAT2B, MATCAP1, MATCAP2, MATN1, MATR3, MAU2, MAVS, MAX, MAZ, MB, MB21D2, MBD1, MBD2, MBD3, MBD3L1, MBD4, MBD5, MBD6, MBIP, MBLAC2, MBNL1, MBNL2, MBNL3,
MBOAT1, MBOAT2, MBOAT7, MBP, MBTD1, MBTPS1, MBTPS2, MC3R, MC5R, MCAM, MCAT, MCC, MCCC1, MCCC2, MCEE, MCF2L, MCF2L2, MCFD2, MCIDAS, MCL1, MCM10, MCM2, MCM3, MCM3AP, MCM4,
MCM5, MCM6, MCM7, MCM8, MCM9, MCMBP, MCOLN1, MCOLN2, MCPH1, MCRIP1, MCRIP2, MCRS1, MCTP1, MCTP2, MCTS1, MCU, MCUB, MCUR1, MDC1, MDFIC, MDGA1, MDH1, MDH1B, MDH2, MDK,
MDM2, MDM4, MDN1, MDP1, MDS2, ME1, ME2, MEAF6, MEAK7, MECP2, MECR, MED1, MED10, MED11, MED12, MED12L, MED13, MED13L, MED14, MED15, MED16, MED17, MED18, MED19, MED20,
MED21, MED22, MED23, MED24, MED25, MED26, MED27, MED28, MED29, MED30, MED31, MED4, MED6, MED7, MED8, MED9, MEF2A, MEF2B, MEF2C, MEF2D, MEGF10, MEGF8, MEGF9, MEI1, MEIG1,
MEIKIN, MEIS1, MEIS2, MELK, MELTF, MEMO1, MEN1, MEOX1, MEPCE, MERTK, MESD, MESP1, MEST, MET, METAP1, METAP1D, METAP2, METRN, METTL1, METTL13, METTL14, METTL15, METTL16, METTL17, METTL18,
METTL21A, METTL22, METTL23, METTL25, METTL25B, METTL26, METTL27, METTL2A, METTL2B, METTL3, METTL4, METTL5, METTL6, METTL8, METTL9, MEX3A, MEX3B, MEX3C, MEX3D, MFAP1, MFAP3, MFAP3L, MFF, MFGE8, MFHAS1,
MFN1, MFN2, MFNG, MFSD1, MFSD11, MFSD12, MFSD2A, MFSD6, MFSD8, MGA, MGAT1, MGAT2, MGAT3, MGAT4A, MGAT4B, MGAT5, MGAT5B, MGLL, MGME1, MGMT, MGP, MGRN1, MGST2, MGST3, MIA2,
MIA3, MIB1, MIB2, MICAL1, MICAL2, MICAL3, MICALL2, MICB, MICOS10, MICOS10-NBL1, MICOS13, MICU1, MICU2, MICU3, MID1IP1, MID2, MIDEAS, MIDN, MIEF1, MIEF2, MIEN1, MIER1, MIER3, MIF, MIF4GD,
MIGA1, MIGA2, MIIP, MILR1, MIMS1, MIMS2, MINAR2, MINDY1, MINDY2, MINDY3, MINDY4, MINK1, MINPP1, MIOS, MIPEP, MIR9-1HG, MIS12, MIS18A, MIS18BP1, MISFA, MISO1, MISP3, MITD1, MITF, MIX23,
MKI67, MKKS, MKLN1, MKNK1, MKNK2, MKRN1, MKRN2, MKRN2OS, MKS1, MLEC, MLF1, MLF2, MLH1, MLIP, MLKL, MLLT1, MLLT10, MLLT3, MLLT6, MLST8, MLX, MLXIP, MLXIPL, MLYCD, MMAB,
MMACHC, MMADHC, MMD, MME, MMEL1, MMGT1, MMP11, MMP13, MMP15, MMP23B, MMP24OS, MMP25, MMP26, MMP9, MMRN1, MMRN2, MMS19, MMS22L, MMUT, MNAT1, MND1, MNDA, MNMIP1, MNS1, MNT,
MNX1, MOAP1, MOB1A, MOB1B, MOB3A, MOB3B, MOB3C, MOB4, MOCOS, MOCS1, MOCS2, MOCS3, MOGS, MOK, MON1A, MON1B, MON2, MORC2, MORC3, MORC4, MORF4L1, MORF4L2, MORN1, MORN2, MORN4,
MORN5, MOSMO, MOSPD1, MOSPD2, MOSPD3, MOV10, MOV10L1, MOXD1, MPC1, MPC2, MPDU1, MPEG1, MPG, MPHOSPH10, MPHOSPH6, MPHOSPH8, MPHOSPH9, MPI, MPLKIP, MPND, MPO, MPP1, MPP2, MPP3, MPP7,
MPPE1, MPPED2, MPRIP, MPST, MPV17, MPV17L2, MPZ, MPZL1, MPZL2, MPZL3, MR1, MRE11, MREG, MRFAP1, MRFAP1L1, MRGBP, MRI1, MRM1, MRM2, MRM3, MRNIP, MRO, MROH1, MROH5, MROH6,
MROH8, MRPL1, MRPL10, MRPL11, MRPL12, MRPL13, MRPL14, MRPL15, MRPL16, MRPL17, MRPL18, MRPL19, MRPL2, MRPL20, MRPL21, MRPL22, MRPL24, MRPL27, MRPL28, MRPL3, MRPL30, MRPL32, MRPL33, MRPL34, MRPL35,
MRPL36, MRPL37, MRPL38, MRPL39, MRPL4, MRPL40, MRPL41, MRPL42, MRPL43, MRPL44, MRPL45, MRPL46, MRPL47, MRPL48, MRPL49, MRPL50, MRPL51, MRPL52, MRPL53, MRPL54, MRPL55, MRPL57, MRPL58, MRPL9, MRPS10,
MRPS11, MRPS12, MRPS14, MRPS15, MRPS16, MRPS17, MRPS18A, MRPS18B, MRPS18C, MRPS2, MRPS21, MRPS22, MRPS23, MRPS24, MRPS25, MRPS26, MRPS27, MRPS28, MRPS30, MRPS31, MRPS33, MRPS34, MRPS35, MRPS5, MRPS6,
MRPS7, MRPS9, MRRF, MRS2, MRTFA, MRTFB, MRTO4, MS4A1, MS4A14, MS4A15, MS4A6A, MS4A6E, MS4A7, MSANTD2, MSANTD3, MSANTD4, MSC, MSGN1, MSH2, MSH3, MSH4, MSH5, MSH6, MSI2, MSL1
